Organism: Mus musculus
Source: Alliance of Genome Resources disease annotations
Evidence codes: IEA electronic annotation

Associated genes (1):
- Col2a1 (collagen, type II, alpha 1): implicated via orthology, IEA based on COL2A1 (Hsa)

Disease: Legg-Calve-Perthes disease
An osteochondrosis that results in death and fracture located in hip joint.
Identifier: DOID:14415
Synonyms: Calve - Perthes' disease; coxa plana; juvenile osteochond-hip/pelvis; juvenile osteochondrosis of hip and/or pelvis; juvenile osteochondrosis of hip and pelvis; LCP
Parent terms: is a osteochondrosis; is a Femur Head Necrosis
